Gene set: positive regulation of intracellular protein transport (GO:0090316)
Species: Caenorhabditis elegans
Database: WormEnrichr library Coexpression Predicted GO Biological Process 2018
Set type: genes predicted for the term from their co-expression with genes already linked to it

Genes (200):
hlb-1, gcy-32, acy-2, che-3, gsa-1, unc-11, camt-1, tag-180, glr-1, unc-10, kin-1, rbc-1, unc-73, plx-1, ldb-1, dkf-2, zoo-1, gck-4, cfi-1, unc-14, pde-1, npr-28, unc-34, ric-19, unc-70,
snn-1, tub-2, daf-10, let-526, npr-18, tyra-3, nhl-2, lgc-4, dyf-1, unc-51, glc-3, lgc-39, kin-29, pac-1, lgc-20, unc-53, jnk-1, zfh-2, ift-74, snt-4, tpa-1, unc-13, unc-25, vps-50, bbs-2,
lin-59, unc-36, glr-5, cup-4, kin-2, hda-4, unc-86, slo-1, che-2, kcc-2, lim-4, gcy-22, shn-1, gpb-1, acr-12, sad-1, nca-2, unc-44, zfp-1, mec-18, osm-12, unc-18, egl-10, unc-43, ark-1,
abts-3, ptp-3, plc-1, F26E4.3, lgc-28, acy-1, zag-1, madd-4, egl-2, gcy-18, pifk-1A, dyn-1, scd-2, tax-6, dhhc-11, gcy-8, unc-115, gbb-2, daf-5, mapk-15, daf-19, unc-103, jac-1, rpm-1, cdkl-1,
unc-16, dgk-1, tbc-18, twk-17, syd-1, mec-10, egl-30, exc-7, mca-3, cha-1, ifta-2, unc-58, aex-3, pkc-1, dop-2, tftc-1, sma-9, rbf-1, gbf-1, frm-3, unc-2, dep-1, qui-1, cdka-1, mec-3,
sbt-1, daf-7, lron-14, lin-2, cka-2, rle-1, hif-1, plx-2, sol-1, sax-7, unc-3, mec-7, unc-9, che-12, cmk-1, egl-19, ast-1, osm-5, dyf-6, mec-9, tbc-8, Y57G11C.22, dma-1, cab-1, unc-79,
cpna-5, dop-5, fmi-1, unc-8, aat-3, dyc-1, unc-41, ceh-14, cle-1, gar-2, lgc-58, mec-1, unc-80, B0198.3, ttx-1, atx-2, ida-1, lad-2, pag-3, unc-33, csnk-1, ccb-1, syg-1, egl-8, bug-1,
rrc-1, trk-1, marc-5, ift-139, slo-2, gbb-1, acr-14, ddr-1, F10E7.9, lin-14, osm-1, par-1, npr-16, mcp-1, clip-1, dyf-2, syg-2, snet-1, vab-1, acr-2, inpp-1, lgc-26, rimb-1, olrn-1, pde-4
